Organism: Homo sapiens
Source: ChEA3 tissue library, brain
Content: genes co-expressed with the factor in samples of this tissue

Co-expressed genes (300):
PDLIM3, OR4R1P, RPS4XP23, RP11-100E13.3, GAB4, RP11-147L13.7, ISX, LDC1P, UBE2F, ZC3H13, THAP12P3, MAJIN, ARMC1, ZNF502, C4orf33, RANP5, CCDC142, ZNF544, ZNF441, ZNF189, FIP1L1, FBLN1, HMGB1P28, EEF1A1P25, HOXA13,
PPP1R14D, CAVIN4, RP13-488H8.1, MEI4, CD101, PRRX2, KMT2A, TMIGD2, THAP12P1, DEK, KLRC1, CTB-20D2.1, AMD1, HMGN1, H2AX, HMGB2, SUMO2, USP17L6P, H2AC12, RP1-177A13.1, SGO2, YBX1, CCDC18, DALRD3, RP11-553D4.2,
IGF2BP1, SPA17, HMGB1P5, MKI67, LMNB1, RP11-555K12.2, SNRPD1, SRSF9, CENPV, BRD7, ZBTB10, PTMA, H1-5, H1-2, SRSF7, YAE1, ARID5B, H1-4, H2AC11, SRSF3, H2AC20, WDR73, MARCKSL1, H3C12, HMGB3,
CLSPN, H2AC17, FBXO5, PBDC1, RPL12, RP11-59E19.3, OTOA, VENTXP4, RP11-646D13.1, DET1, ANP32B, TMPO, NEIL3, SNRPD3, FAM197Y2, CHAF1A, RPL35A, SNRPF, GTF2H2B, RPL41P2, DHFR, RP11-64C12.3, PGAM1P1, DNAJC8, SSB,
ODC1, RTKN2, TMEM97, AC125238.3, BAZ1A, HNRNPD, RP11-322L17.1, CBX3, ZCCHC9, GLO1, MAD2L1, CHEK1, JPT2, ATAD2, RPS17, H4C3, THAP12P2, H1-3, CHST7, H3-3A, RP11-111F5.6, EIF3M, TYMS, TCF3, H2AC18,
ADAM10, HIF1A, RPLP0, ZNF639, RPL10A, RPS13, PCNA, RANBP1, LRRC37A5P, GMNN, SERBP1, HNRNPAB, RP11-497H16.8, FABP5, RPS20, HMGN2, KIAA1143, SKP2, NUCLEOLIN, DIS3L, HMGB1, APOC1P1, RAN, RPL27, IGF2BP2,
STYX, TAGLN2P1, ASPM, CBX1, PBK, NEDD1, SMARCC1, AC062016.3, RPL30, MYCN, TRIM24, DHX40, RPL17-C18orf32, TMEM258, ASCC3, RPL35, CD24, NAP1L1, MYBL2, ANP32A, RPS23, SNRPG, RP5-1198O20.5, HMGA2, ZNF90,
SELENOH, RPL38, RAD51AP1, RPS21, RPL14, RPL36, DUT, RPL5, CKAP2, H2AC8, ENY2, CENPU, TFAM, MDK, DIMT1, RPL32, HDAC9, MACROH2A1, H4C9, BUB1, RACK1, TRIM71, NES, NACA, FAT4,
PABPC1, MRPL52, INTS6P1, SEC11A, RPL24, RPS25, CDT1, PAWR, ZFP36L1, CCNJ, RPL13A, IGDCC3, RP1-154J13.3, RPL17, C1QBP, ATP1B3, MCM4, RPS8, CTD-2343P13.1, GINS1, UHRF1, RPL22, OR7E99P, RPS2, EEF1B2,
TIMM8B, FAM110A, BNIP3P37, SNRPA, LSM3, ERH, SEC14L1, ZNF724, SNRPFP4, RP11-697E2.6, HS3ST3A1, HNRNPM, RP11-234P3.2, RP6-14C6.3, RP11-488L18.1, LSM6, EIF5AL1, OR11M1P, ERGIC2, GGCX, CCT6A, CD6, CNOT7, TMA7, SMARCD1,
OR2AF1P, SUMO2P16, BTG3, RP11-505K1.1, OR7L1P, CTC-461H2.2, RP11-338I24.1, MRPS5P4, RPLP0P2, RP11-629O19.1, HAUS1, RPS26, MTND2P22, GTSE1, MTND4P31, CTB-63M22.1, RPL11, KIF11, FTH1P9, RANP9, MTCO2P29, AC011043.1, RP11-102M11.1, H2AC13, RPL37A,
CRACR2A, FCF1P9, RPL23A, YAP1P2, AC006499.7, MTND6P20, DEFT1P, OR5H5P, OR7E130P, MTND6P11, TRBV24OR9-2, RP11-554D15.2, AP001187.11, RP11-266I3.9, CTA-369K23.1, RP5-905H7.6, SQLE, LL0XNC01-138C3.2, OR2AD1P, PIGW, CXorf51A, MAGEA13P, RP11-472E5.3, RP11-369K17.2, TRBV25OR9-2

Transcription factor: THAP12 (THAP domain containing 12)
